Organism: Sus scrofa
Source: Gene Ontology annotations
Aspect: molecular function
Evidence codes: IEA electronic annotation; ISS sequence or structural similarity

Genes annotated directly (2):
- P83049: enables, IEA
- SORD (sorbitol dehydrogenase): enables, IEA; ISS

GO term: D-xylulose reductase activity
Catalysis of the reaction: NAD+ + xylitol = D-xylulose + H+ + NADH.
Identifier: GO:0046526
Synonyms: xylitol dehydrogenase activity
Parent terms: is a oxidoreductase activity, acting on the CH-OH group of donors, NAD or NADP as acceptor; is a hexitol dehydrogenase activity
